Organism: Homo sapiens
Source: miEAA, miRTarBase mature

microRNAs (1):
- hsa-miR-335-5p

microRNA set: WDR86
